Charcot-Marie-Tooth disease dominant intermediate E
Homo sapiens, Alliance of Genome Resources disease annotations

A Charcot-Marie-Tooth disease intermediate type that has material basis in heterozygous mutation in the INF2 gene on chromosome 14q32.

Identifier: DOID:0110205
Synonyms: autosomal dominant intermediate Charcot-Marie-Tooth disease type E; Charcot-Marie-Tooth disease-nephropathy syndrome; CHARCOT-MARIE-TOOTH NEUROPATHY WITH FOCAL SEGMENTAL GLOMERULONEPHRITIS; CMTDIE
Parent terms: is a Charcot-Marie-Tooth disease intermediate type; is a autosomal dominant disease
Evidence codes: IAGP association of genotype and phenotype; IEA electronic annotation

Associated genes (2):
- INF2 (inverted formin 2): implicated via orthology, IEA based on form3 (Dme) | implicated, IAGP
- FHDC1 (FH2 domain containing 1): implicated via orthology, IEA based on form3 (Dme)
